Curated Gene Ontology annotations of one organism
Evidence codes: EXP inferred from experiment; ISS sequence or structural similarity

L-phosphoserine phosphatase activity (molecular function, GO:0036424)
- serB (Phosphoserine phosphatase): enables, EXP PMID:25848029

glycerol kinase activity (molecular function, GO:0004370)
- glpK (Glycerol kinase): enables, ISS

transaldolase activity (molecular function, GO:0004801)
- tal (Transaldolase): enables, ISS

periplasmic space (cellular component, GO:0042597)
- Rfer_1840 (Solute-binding protein Rfer_1840): located in, ISS

glycerol metabolic process (biological process, GO:0006071)
- glpK: involved in, ISS

Organism: Rhodoferax ferrireducens T118
